Gene list: BL5973 (ZC3H11A)
Species: Homo sapiens
Database: Harmonizome dataset NURSA Protein Complexes
Set type: protein complex
Association: protein-protein complex associations by identification of protein in complex recovered using IP-MS
Measurement: protein complex by immuno-precipitation followed by mass spectrometry

Genes (118):
- TCOF1 (treacle ribosome biogenesis factor 1)
- WIZ (WIZ zinc finger)
- ZC3H11A (zinc finger CCCH-type containing 11A)
- TOP2A (DNA topoisomerase II alpha)
- TJP2 (tight junction protein 2)
- PRPF6 (pre-mRNA processing factor 6)
- PCBP2 (poly(rC) binding protein 2)
- TARDBP (TAR DNA binding protein)
- HCFC1 (host cell factor C1)
- SNRNP200 (small nuclear ribonucleoprotein U5 subunit 200)
- RPA2 (replication protein A2)
- CIC (capicua transcriptional repressor)
- HNRNPA3 (heterogeneous nuclear ribonucleoprotein A3)
- EPM2A (EPM2A glucan phosphatase, laforin)
- CAPZA1 (capping actin protein of muscle Z-line subunit alpha 1)
- PRDX4 (peroxiredoxin 4)
- HSP90AA1 (heat shock protein 90 alpha family class A member 1)
- SCRIB (scribble planar cell polarity protein)
- EIF4A3 (eukaryotic translation initiation factor 4A3)
- TRIM21 (tripartite motif containing 21)
- PRDX2 (peroxiredoxin 2)
- MATR3 (matrin 3)
- SPACA7 (sperm acrosome associated 7)
- TUBB4B (tubulin beta 4B class IVb)
- RFC3 (replication factor C subunit 3)
- CDK9 (cyclin dependent kinase 9)
- HNRNPU (heterogeneous nuclear ribonucleoprotein U)
- NAB1 (NGFI-A binding protein 1)
- TUBA3E (tubulin alpha 3e)
- HSPA8 (heat shock protein family A (Hsp70) member 8)
- XRCC5 (X-ray repair cross complementing 5)
- MED4 (mediator complex subunit 4)
- CBX4 (chromobox 4)
- HEATR1 (HEAT repeat containing 1)
- GTF2IRD2B (GTF2I repeat domain containing 2B)
- LRRC1 (leucine rich repeat containing 1)
- TP53BP1 (tumor protein p53 binding protein 1)
- POLDIP3 (DNA polymerase delta interacting protein 3)
- MKI67 (marker of proliferation Ki-67)
- RAVER1 (ribonucleoprotein, PTB binding 1)
- TUBB6 (tubulin beta 6 class V)
- RFC2 (replication factor C subunit 2)
- DYNLL2 (dynein light chain LC8-type 2)
- HRNR (hornerin)
- NONO (non-POU domain containing octamer binding)
- MPLKIP (M-phase specific PLK1 interacting protein)
- MTCL2 (microtubule crosslinking factor 2)
- HNRNPA1 (heterogeneous nuclear ribonucleoprotein A1)
- SLTM (SAFB like transcription modulator)
- VIM (vimentin)
- ACTG2 (actin gamma 2, smooth muscle)
- RUVBL1 (RuvB like AAA ATPase 1)
- RBM33 (RNA binding motif protein 33)
- RFC4 (replication factor C subunit 4)
- TOP2B (DNA topoisomerase II beta)
- RPS4X (ribosomal protein S4 X-linked)
- KIFC1 (kinesin family member C1)
- MSH6 (mutS homolog 6)
- DIDO1 (death inducer-obliterator 1)
- CAPZB (capping actin protein of muscle Z-line subunit beta)
- POLR1B (RNA polymerase I subunit B)
- MTCL1 (microtubule crosslinking factor 1)
- NUMA1 (nuclear mitotic apparatus protein 1)
- DDX5 (DEAD-box helicase 5)
- TRIM25 (tripartite motif containing 25)
- DSP (desmoplakin)
- PRC1 (protein regulator of cytokinesis 1)
- FLG2 (filaggrin 2)
- P2RX2 (purinergic receptor P2X 2)
- USP28 (ubiquitin specific peptidase 28)
- DCD (dermcidin)
- CSNK2B (casein kinase 2 beta)
- ATXN1L (ataxin 1 like)
- U2AF1 (U2 small nuclear RNA auxiliary factor 1)
- TUBB (tubulin beta class I)
- TUBA1C (tubulin alpha 1c)
- HNRNPA2B1 (heterogeneous nuclear ribonucleoprotein A2/B1)
- RAD50 (RAD50 double strand break repair protein)
- FNBP4 (formin binding protein 4)
- PTK6 (protein tyrosine kinase 6)
- MTCL3 (MTCL family member 3)
- PTBP1 (polypyrimidine tract binding protein 1)
- RPL10A (ribosomal protein L10a)
- ACTG1 (actin gamma 1)
- FANCD2 (FA complementation group D2)
- TUBB2A (tubulin beta 2A class IIa)
- TBC1D4 (TBC1 domain family member 4)
- RACGAP1 (Rac GTPase activating protein 1)
- HSPA1B (heat shock protein family A (Hsp70) member 1B)
- RUVBL2 (RuvB like AAA ATPase 2)
- HNRNPK (heterogeneous nuclear ribonucleoprotein K)
- HSPA5 (heat shock protein family A (Hsp70) member 5)
- CCAR2 (cell cycle and apoptosis regulator 2)
- SF3B1 (splicing factor 3b subunit 1)
- RNF216 (ring finger protein 216)
- GOLGA4 (golgin A4)
- C4B (complement C4B (Chido/Rodgers blood group))
- DBR1 (debranching RNA lariats 1)
- SFPQ (splicing factor proline and glutamine rich)
- GTF2F1 (general transcription factor IIF subunit 1)
- NOLC1 (nucleolar and coiled-body phosphoprotein 1)
- PRKAR2A (protein kinase cAMP-dependent type II regulatory subunit alpha)
- DBT (dihydrolipoamide branched chain transacylase E2)
- DDX17 (DEAD-box helicase 17)
- EEF1A2 (eukaryotic translation elongation factor 1 alpha 2)
- HSPA6 (heat shock protein family A (Hsp70) member 6)
- PRDX1 (peroxiredoxin 1)
- POLR1A (RNA polymerase I subunit A)
- HNRNPR (heterogeneous nuclear ribonucleoprotein R)
- YWHAQ (tyrosine 3-monooxygenase/tryptophan 5-monooxygenase activation protein theta)
- POLR2H (RNA polymerase II, I and III subunit H)
- RPL7 (ribosomal protein L7)
- ALYREF (Aly/REF export factor)
- CEP85 (centrosomal protein 85)
- TBL3 (transducin beta like 3)
- LMNA (lamin A/C)
- TUBA1B (tubulin alpha 1b)
- UBTF (upstream binding transcription factor)
